Relations of Homo sapiens ATP5F1EP2 in curated interaction databases, through Pathway Commons

ATP5F1EP2 interacts with ATL3 (IntAct) [PMID 26496610]; CAV2 (IntAct/BioGRID) [PMID 31980649]; CTDSPL2 (IntAct) [PMID 26496610]; MAP1LC3B (BioGRID) [PMID 33545068]; MAPT (IntAct) [PMID 35063084]; MYC (BioGRID) [PMID 35013218]; NUP35 (BioGRID) [PMID 32344865]; OPTN (BioGRID) [PMID 33545068]; SLC33A1 (IntAct) [PMID 26496610]; SLC36A1 (IntAct) [PMID 25561175]; SLC38A1 (IntAct) [PMID 25561175]; SLC38A2 (IntAct) [PMID 25561175]; TMEM63B (IntAct) [PMID 26496610]; UNK (BioGRID) [PMID 25737280]; WEE1 (BioGRID) [PMID 36736316]; YAF2 (BioGRID) [PMID 27684187].
ATP5F1EP2 is in a complex with ATP5F1A (IntAct) [PMID 14681455, 25938092, 26297831]; ATP5F1B (IntAct) [PMID 14681455, 25938092, 26297831]; ATP5F1C (IntAct) [PMID 14681455, 25938092, 26297831]; ATP5F1D (IntAct) [PMID 14681455, 25938092, 26297831]; ATP5F1E (IntAct) [PMID 14681455, 25938092, 26297831]; ATP5MC1 (IntAct) [PMID 14681455, 25938092, 26297831]; ATP5MC2 (IntAct) [PMID 14681455, 25938092, 26297831]; ATP5MC3 (IntAct) [PMID 14681455, 25938092, 26297831]; ATP5ME (IntAct) [PMID 14681455, 25938092, 26297831]; ATP5MF (IntAct) [PMID 14681455, 25938092, 26297831]; ATP5MG (IntAct) [PMID 14681455, 25938092, 26297831]; ATP5MGL (IntAct) [PMID 14681455, 25938092, 26297831]; ATP5MJ (IntAct) [PMID 14681455, 25938092, 26297831]; ATP5MK (IntAct) [PMID 14681455, 25938092, 26297831]; ATP5PB (IntAct) [PMID 14681455, 25938092, 26297831]; ATP5PD (IntAct) [PMID 14681455, 25938092, 26297831]; ATP5PF (IntAct) [PMID 14681455, 25938092, 26297831]; ATP5PO (IntAct) [PMID 14681455, 25938092, 26297831]; MT-ATP6 (IntAct) [PMID 14681455, 25938092, 26297831]; MT-ATP8 (IntAct) [PMID 14681455, 25938092, 26297831].